Organism: Rattus norvegicus
Source: Alliance of Genome Resources disease annotations
Evidence codes: IEA electronic annotation

Associated genes (1):
- Pde6g (phosphodiesterase 6G): implicated via orthology, IEA based on PDE6G (Hsa)

Disease: retinitis pigmentosa 57
A retinitis pigmentosa that has material basis in mutation in the PDE6G gene on chromosome 17q25.3.
Identifier: DOID:0110407
Synonyms: PDE6G-RELATED DISORDERS; PDE6G retinitis pigmentosa; RP57
Parent terms: is a autosomal recessive disease; is a retinitis pigmentosa
